Spleen neoplasm
Homo sapiens, Enrichr library Rare Diseases GeneRIF ARCHS4 Predictions

Set type: genes associated with a disease
Resource: https://www.ncbi.nlm.nih.gov/gene/about-generif

Genes (200):
MAP2K3, ISY1-RAB43, RASSF5, FGR, ZNF710, PTK2B, NFKBIE, RELB, OGFR, GMIP, PTPN6, TBC1D2B, EFHD2, ARHGAP27, LILRB2, NFKB2, NFKB1, OSCAR, SIPA1, TNFRSF14, TYK2, NCKAP1L, TLN1, NADK, PRKCD,
PTPN1, LRP10, NCF1, CD53, LSP1, LAPTM5, FOSL2, IL4R, MPEG1, LCP1, HELZ2, PPP1R18, STK40, NBEAL2, KLF13, VSIR, ARHGAP45, PIK3CD, MOB3A, ARHGEF2, ZC3H12A, DOCK2, TRIM25, MSN, LILRB1,
UNC93B1, TNFRSF1B, CORO1A, SIGLEC9, LILRB3, EHD1, SQOR, TEP1, TRAF1, KDM2A, IL17RA, TRAPPC10, DOK3, TFEB, ADGRE5, IRF1, FBRS, HLA-A, RHOG, TGFB1, NINJ1, THEMIS2, HCK, SBNO2, STAT6,
ARHGEF1, SH3BP1, ADAM8, IL10RA, LCP2, NCF1C, GRAMD1A, HLA-E, ARAP1, NLRC5, CYTH4, SLC15A3, MAPKAPK2, RELT, TAP1, TLR2, CHST11, EML3, RAB35, PIK3R5, GPSM3, RAPGEF1, WAS, APBB1IP, DENND4B,
CDC42SE1, IKZF1, DHX58, NCF1B, ANXA11, FURIN, GRK6, TLR8, PLEKHO1, MX2, CD4, ADCY7, SEPTIN9, GRK2, TMEM127, NOD2, MAN2B1, CYTH1, ALOX5, MBD2, PPM1M, PLEKHO2, AMPD3, APOBR, COTL1,
MCL1, RNF19B, TYMP, ARHGAP4, IGF2R, CEBPB, EMILIN2, LYN, LITAF, VASP, NCF2, CYBA, CTDSP1, DNM2, EHBP1L1, CMTR1, SHKBP1, ITGAX, PPP6R1, AKNA, SECTM1, LGALS9, CTSS, LRCH4, CCR5,
CSF2RB, FERMT3, CCR1, FMNL1, ARHGAP30, ELF4, UNC13D, ELL, PARP10, TNFAIP2, IRF5, HLA-B, CTSZ, GBP2, DOCK8, AOAH, STAT5A, MGAT1, MYO1G, TCIRG1, MYO9B, RPS6KA1, PACS1, SMAP2, AP5B1,
CRTC2, STX11, TNIP1, STXBP2, ADORA2A, GRN, BCL3, GAK, PILRA, WIPF1, SPI1, PIM3, WDR1, HCLS1, PLCB2, SUN2, CSK, RIN3, VAV1, ADGRE2, GNAI2, ARRB2, MAP3K3, TICAM1, PIK3AP1
